hepaticobiliary system development
Homo sapiens, Harmonizome dataset GO Biological Process Annotations 2023

Link: http://amigo.geneontology.org/amigo/term/GO_0061008
Set type: biological process
Association: gene-biological process associations from curated gene annotations
Measurement: association by literature curation

Genes (24):
- ARID5B (AT-rich interaction domain 5B)
- CDK5RAP3 (CDK5 regulatory subunit associated protein 3)
- CEBPA (CCAAT enhancer binding protein alpha)
- CEBPG (CCAAT enhancer binding protein gamma)
- CITED2 (Cbp/p300 interacting transactivator with ED-rich tail 2)
- COBL (cordon-bleu WH2 repeat protein)
- GFER (growth factor, augmenter of liver regeneration)
- LSR (lipolysis stimulated lipoprotein receptor)
- MET (MET proto-oncogene, receptor tyrosine kinase)
- NF1 (neurofibromin 1)
- NIPBL (NIPBL cohesin loading factor)
- NKX2-8 (NK2 homeobox 8)
- PCSK9 (proprotein convertase subtilisin/kexin type 9)
- PHF1 (PHD finger protein 1)
- PKD2 (polycystin 2, transient receptor potential cation channel)
- PRKCSH (PRKCSH beta subunit of glucosidase II)
- PROX1 (prospero homeobox 1)
- TGFBR3 (transforming growth factor beta receptor 3)
- UGT1A10 (UDP glucuronosyltransferase family 1 member A10)
- UGT1A7 (UDP glucuronosyltransferase family 1 member A7)
- UGT1A8 (UDP glucuronosyltransferase family 1 member A8)
- UGT1A9 (UDP glucuronosyltransferase family 1 member A9)
- WNT4 (Wnt family member 4)
- XBP1 (X-box binding protein 1)
